HOXO-AS1
Homo sapiens, LncTarD

Negatively regulated targets (1):
- miR-147a: Lung cancer, sponse, cell proliferation;cell invasion;cell metastasis;apoptosis process; PMID 30417217
